Macrophages, Spleen
Homo sapiens, singleCellBase

Papers: scRNA-seq assessment of the Human lung, spleen, and esophagus tissue stability after cold preservation | Identification of pathogenic TRAIL-expressing innate immune cells during HIV-1 infection in Humanized Mouse by scRNA-Seq
Tissue: Spleen

Markers, PMID 31892341 (2):
- CD5L (CD5 molecule like)
- APOE (apolipoprotein E)

Markers, PMID 32406872 (2):
- CD68 (CD68 molecule)
- CD14 (CD14 molecule)
